Gene set: PMC8291032-Table 3.Xlsx-Class4Vs1 up-Unnamed 0
Species: Homo sapiens
Database: Enrichr library Rummagene signatures
Study: PMC8291032
Set type: gene sets mined from supplementary tables of open-access papers
Resource: https://rummagene.com/

Labelled up (1002):
KIF4A, BRIP1, NUP210, CTAGE4, MYBPC1, GJB3, CORO1A, TNR, ODAPH, LAT, VPREB3, CYFIP2, RTP4, SAP25, NRROS, LYPD2, LGALS9B, PRKCQ, IRF4, UBASH3A, ICAM4, THEMIS, ADAM19, DNAH8, DAZ3,
FGR, THEMIS2, TIGIT, APOC1, MATK, NR5A2, FPR3, SIRPB1, CD3G, CD84, RELB, MAB21L4, XCL1, RASGRP1, IL2RB, NCF1C, CD7, TNFSF11, H4C8, IKZF3, GIMAP4, SGO1, CFAP54, C4A, UGT1A8,
UBE2T, HAPLN3, SLFN14, NCR3, SLC7A7, UNC13A, SLFN12, ADGRF1, EOMES, FCGR2A, ITGB7, TNFRSF13B, TNFSF13B, CARD11, SMTNL1, MICB, SFRP4, IL12RB1, PTTG1, SIGLEC5, GPR132, TOX, PTPRO, SH2D3C, CPVL,
RUMY4, H2AC8, TIPE2, IL10, DTHD1, BIRC5, NABP1, NEK2, MCUB, OASL, CEACAM4, CR1L, SAMSN1, DPEP2, MELK, CD163, KLRB1, ENAM, NUSAP1, H4C12, E2F8, CNR2, MAP3K8, GNGT2, CD69,
CD96, LRP8, CR2, HLA-DQA2, TFF1, HOXB2, KMO, NEIL3, CD8B2, RASSF2, PTGER4, OAS2, CENPA, HORMAD1, C7, FAS, SNX10, APOBEC3F, DHRS9, RUNX3, ZC3H12D, NUGGC, POU2F2, CTAGE8, GBP1,
SIT1, EPSTI1, KCNA3, FYB1, NCAPG, NCF4, EXO1, ELF4, APOBEC3D, SERPINA1, SAMHD1, PIM2, PRF1, IL10RA, CLSPN, CEACAM21, TREML1, PLA2G4C, SLCO5A1, KLHDC7B, COL4A3, F5, GZMM, CENPE, MYB,
ADCY7, PYHIN1, FCGR2C, COL22A1, CNTNAP4, ITGAX, CD70, STAMBPL1, HOXA2, PIK3CD, CLEC10A, H4C2, GPR85, PATL2, LGALS9C, GIMAP5, CD68, LY86, KIF20A, NUF2, HLA-DMA, PTPN7, MS4A4E, FYN, ST18,
NCR1, TRIM14, BLK, STARD4, ANKRD55, LINGO3, ARRDC5, ASF1B, AIM2, RASGRF1, LIF, SPIC, GDPD4, NPHS1, SELPLG, FCN2, CFB, TBX21, H4C3, STAT1, KIF21B, HLA-DOB, MS4A4A, SPI1, CEP55,
SERPINB9, GABRP, FGD3, KBTBD8, BRCA2, TRAF1, ICAM1, ADAMTS6, RHOF, TGFB1, CXCL10, KEL, GAB3, IL9R, IFI27, CXCL13, GRAP, FCN1, SDS, NFAM1, NKG7, IL1R2, NME8, NFATC1, GPSM3,
PTGER2, PLEK, GPR141, P2RX2, TAP1, ACOXL, MMP1, GRAPL, HTR3A, PTAFR, IGLL1, EZH2, DTL, CD19, IRAG2, CD5, S1PR4, CLNK, RGS19, GBP3, CENPI, FCGR2B, HCST, TTK, CENPK,
PTTG2, BTLA, PPP1R18, PTPN22, APBB1IP, IL21R, CCL19, EBI3, CCR1, FASLG, REC8, PTPRCAP, P2RY10, ADGRE1, TRIM69, SNX20, ST8SIA4, C1QC, APOA2, DEPDC1, UTS2R, TASL, IL7R, CCL22, CEACAM3,
UBD, CLEC4F, TDO2, HCK, CD1D, TNFAIP3, NFKBIE, CMPK2, CD53, CKS2, DAZ1, GRAP2, CCL20, SIRPG, CYBB, PARP9, CACNA1I, DOCK2, FCRL3, ANXA2R, LEF1, KHDRBS2, OR2T29, WIPF1, POLQ,
EML6, FOLR3, ARPC1B, RRM2, GZMK, SH2D2A, B2M, CD8B, NIPAL4, GPR52, STRA6, KIF4B, KIF18B, GMIP, ADORA2A, MMP20, DOK3, RGS18, CD300LF, MKI67, TREML2, MYO18B, NELL2, RCSD1, PMCHL2,
CD2, DUSP2, WAS, CD48, LILRA1, HOXB3, MMP11, IKZF1, KLK8, PTPN6, WNT10B, GTSE1, TYMS, UGT1A10, SLC9A9, HVCN1, PRR29, PARVG, FCRLA, FLI1, CCR6, MYO1F, HHEX, CD79A, TIMD4,
CD200R1, ADAM8, OR2L8, PLCG2, PTTG3P, ZBP1, FPR2, CD40LG, SLA, XAF1, LILRA2, CPNE5, AOAH, AURKB, PIK3R5, SKA1, SPOCK2, KIFC1, NCF1, GPR174, MCOLN2, TSPAN32, LAMP3, HTRA4, DSG3,
MSC, HLA-DQB2, PPP1R16B, CXCR3, ABCC3, PVRIG, ALOX15, HSH2D, NPL, IGLL5, IGFLR1, IFI27L2, LCK, ERMN, SIGLEC16, CXCL5, SCML4, SP140, CCR4, C4B_2, SLC35G4, IFI44, IFIT1, MYBL1, TRPV2,
LTA, RHOH, CD37, SLA2, COL19A1, TNFRSF10C, P2RX5, SIGLECL1, LGALS2, MS4A6E, MIXL1, ISL2, CCNB2, KCNAB2, PLCB2, TRPA1, CD86, SERPINA3, AIF1, TLR8, NIBAN3, CXCR6, ITK, PREX1, STK10,
PLXNC1, GPR65, TNFAIP8, IL6R, SLC1A4, HERC6, PLD4, DCC, EVI2A, TESPA1, FGD2, SLC35G6, CUX2, BTN2A1, SLCO2B1, ARHGAP15, RASA4, LAT2, NDC80, SELP, SLC35G3, TCL1A, CDC7, ZNF831, FCER2,
HLA-DRA, IGSF6, FCRL1, CD180, IL4R, IFI44L, H2BC13, JAKMIP1, TNFRSF1B, ARHGAP9, SACK1D, TFEC, HSD17B14, FOXP3, BUB1B, SPN, TSBP1, CXCL3, RUMY1, CTAGE1, DPPA4, CCR7, KLRC4-KLRK1, MAP4K1, SLC2A6,
IRF7, IL2RG, KIAA1549L, LAPTM5, SLAMF8, SLC26A4, TMEM156, BICD1, HK3, CD28, MEFV, GFI1, SEL1L3, PTCRA, KIAA0319, RUMY3, SLC34A2, GPR171, OR2L5, AGAP2, JAK3, H4C5, DENND1C, APOBEC3B, SEPTIN1,
CR1, IRF1, CYSLTR1, IL21, HLA-DRB5, GIMAP7, LPXN, PRR11, ARMH2, RAC2, FERMT3, PLSCR1, SIGLEC6, F2R, CD6, MCM10, SASH3, H1-5, KRT13, EMB, GZMB, TPSAB1, NYAP2, IL33R, SECTM1,
CHN1, FOLR2, DAPP1, PMCHL1, LILRB2, BATF, SERPINE1, PGGHG, TROAP, GTSF1, GBP5, TRAT1, MYO7A, PDCD1, CCDC141, OR5B21, CASP8, CCRL2, CHST2, PMCH, TNFSF14, RGS7, RGS13, EGR2, OAS3,
GPR25, CD22, BST2, UGT1A9, CIITA, LRRC25, BCL11B, PAX5, XCL2, PRDM1, CHST11, ENPP6, TNFRSF10A, TOGARAM2, CXCL1, GCSAM, EXOC3L4, PBK, ARHGAP25, CTSS, TNFRSF10B, CD27, TNFSF8, IRF8, TAS2R60,
HLA-DMB, RHBDF2, GBP2, PDE6G, NLRP14, TTC24, BFSP2, DIAPH3, TYMP, APOBEC3G, LGALS9, HMMR, RIPOR2, KNL1, DOCK8, RTKN2, GZMH, SLC7A11, SHANK1, CTLA4, IRF9, COTL1, LAX1, BTN2A2, H4C13,
EVI2B, CSF2RA, SIGLEC10, FAM78A, CPA5, ADD2, RTN1, PCED1B, DQX1, CDC45, C1QA, KLRK1, KIF18A, RNASE6, CP, IL1B, MX2, STAP1, TLR7, LILRB1, KCTD17, LST1, BTN2A3P, H4C14, ANKRD44,
IL24, CFP, H4C6, C3, C4B, SLC28A3, SP140L, H4C11, SIGLEC1, DLGAP5, C2, HJURP, P2RY6, RAB37, MS4A1, SHISAL2A, GMFG, LTB, MS4A7, OR2T4, STAT4, FMNL1, CXCR5, CGAS, ADAMDEC1,
COMP, GREM1, CD79B, AFF3, NCKAP1L, KIF11, BICDL1, OLFM4, H3C15, FCRL6, ESPL1, HRH2, LIX1, ARHGAP45, RASAL3, IFITM3, ADGRG5, IDO1, SLAMF7, CD247, CD300C, APBA2, KYNU, FNDC1, GZMA,
TLDC2, TRAF3IP3, AIRE, WDFY4, LIMD2, CD52, RENBP, LUM, ITGAM, TNFRSF9, LYL1, IFIT1B, CST7, CKAP2L, CSTA, LRRC18, PHEX, UBE2C, HSF5, CCL2, JAML, CDCA5, ANKRD22, ALOX5AP, ART4,
ISG15, TICRR, SELE, PLAC8, CYTH4, RUFY4, ANLN, IL16, SHCBP1, ASPM, FCHO1, HLA-DRB3, IL18RAP, SLC12A3, ST8SIA1, CD3E, PRKCB, PTGFR, CXCL6, MYO1G, ATP1A4, CLEC2D, OIP5, CLEC4E, AICDA,
BCL2A1, ICOS, LCP1, SP110, AKNA, H4C15, RUBCNL, CERKL, H3C14, HASPIN, FCRL5, UBE2L6, PACSIN1, CDCA2, CCL21, ARHGAP4, CDKN2A, OR2AG2, ALOX5, KLHL6, LTF, CYP24A1, ALPK2, ITGAL, RUMY2,
VCAM1, RSPH10B, CXCL11, RASGRP2, NLRC5, CCR5, BIRC3, DAZL, RELT, PTGES, CD33, MNDA, TMEM176A, MMP9, PDCD1LG2, PSMB8, DRC12, MILR1, OR10A5, CXCR4, OSBPL3, ISG20, UGT1A7, SEMA7A, MIA2,
DDX60, LILRA4, LILRA6, TMEM176B, KRT2, H2AC4, MARCHF1, FCER1G, ABCB11, PCDH15, PAPLN, H4C1, CENPF, IL23R, BMAL2, COL4A4, CD3D, PLA2G2D, TNFRSF4, CCDC170, ARNT2, IL12B, LCP2, IL2RA, CDT1,
CD8A, LILRA3, HLA-DQB1, LGI2, FCMR, IL4I1, PRDM8, CXCL2, MICA, PMAIP1, TRANK1, LMNB1, ITGB2, PLA2G7, BTK, GAPT, RESF1, C1QB, CSF2RB, CTAGE15, DAZ4, ITGAD, TMEM119, PPM1N, TPSB2,
CD200R1L, TOP2A, MEI1, BANK1, KIF15, CD4, SEPTIN6, TPX2, PHACTR1, DNAJC5B, OR2AG1, RAB33A, ZAP70, PTGDS, BIN2, CDK5R1, H4C16, SYK, OR2T5, ACSL5, DOK2, RALGPS2, SELL, CXCL9, TXLNB,
HDC, SRGN, ACAP1, CD80, SPIB, DDIAS, ST6GAL1, XCR1, KIF2C, PIK3CG, IFI30, SLC2A3, IFIT3, SLFN12L, ARHGAP30, TNFRSF13C, OSBPL10, PLEKHO1, IFITM1, TNIP3, PLEKHG1, SLC2A14, SAMD9L, PBX4, RSPH10B2,
MPEG1, DCHS2, ANGPTL6, HOXC4, CCR8, PIF1, H1-3, VSIG1, ORC1, ESCO2, HPSE, IL3RA, SH2D1A, KLRG1, FXYD5, SEPTIN3, TUBB3, CTAGE6, SLAMF1, ANK1, IL2, STX11, PRKCG, MYBL2, MMP7,
CLEC12A, CD38, ITGA4, CYBA, OR10A2, CDK1, LAG3, CAMK4, LILRA5, POU2AF1, LY9, PCLAF, MEOX1, TNFRSF10D, OTULINL, CD207, TOX2, CENPM, CRLF2, CCL8, SH2B2, SAMD3, MS4A2, IGF2BP3, SIGLEC24P,
SCIMP, LILRB5, CALHM6, CD74, CARMIL2, FUT7, PSTPIP1, FLT3, PARP14, RAD51, RASA4B, ABI3, DAZ2, C1QL1, BASP1, HLA-DRB1, FCRL2, DOCK10, IFI27L1, CASQ1, MMP25, H3C13, HCLS1, APOBEC3H, HLA-DOA,
CADPS, HLA-DQA1, NCCRP1, OR2L2, PLK1, TAP2, H4C4, IL27RA, CD72, H4C9, OR6A2, FANCD2, GPR183, STMN2, TYROBP, SERPINA9, NCF1B, PSMB9, TMC8, MS4A6A, SLC17A9, OAS1, DNASE1L3, NLRP1, CLEC4C,
MX1, SIGLEC14, FANCA, ETS1, SMAP2, TNF, SIGLEC11, CTAGE9, CD226, MMP10, TAGAP, HLA-DRB4, CPA3, KIF23, CRTAM, IL6, SLAMF6, LSAMP, SLC35G5, PNOC, BUB1, GLT1D1, RSAD2, PTPRC, CHRNA6,
OR2L3, MYBPC2
